# PMC10156167-elife-86206-supp4.xlsx-KO CM ENH3KO-Up-Regulated Genes

Organism: Homo sapiens
Source: Enrichr library Rummagene signatures
Set type: gene sets mined from supplementary tables of open-access papers
Resource: https://rummagene.com/

Labelled up (307):
A2M, AARD, ACADSB, ACTN2, ADD1, ADGRD1, AFAP1L2, AFF2, AGL, AKIRIN1, AKR1B10, AKR1B15, ANKS1A, ANTXR2, ANXA6, AP1S2, AP2M1, APELA, APLP2, APOBR, APOE, APPL2, ARHGAP1, ARHGAP21, ARPC2,
ARRDC4, ATF7IP2, ATP5F1A, ATP5MC3, ATP5MF, ATP5MK, AURKAIP1, BAG4, BAK1, BCLAF1, BEX1, BEX2, BIN1, BMP2K, BMP5, BOLA3, CALD1, CALM2, CAMK2D, CAPN3, CAPZB, CAT, CCDC80, CCN1, CD99,
CDC42EP3, CDH3, CHCHD5, CHST15, CKB, CLGN, CMYA5, COL18A1, COL3A1, COPB2, COPE, COX5B, COX6A1, COX6B1, COX8A, CPEB4, CRYZ, CYBA, DAG1, DCBLD2, DCP1A, DGKI, DIXDC1, DLAT, DNAJC15,
DNAJC5G, DOK6, DSC3, DSP, DSTN, DYNLL2, EDNRA, EIF3K, ELL3, EMC8, ENO3, ENTREP1, ERP29, ESD, EXOSC7, EXTL3, FABP3, FAS, FBLN2, FERMT1, FGFR2, FHOD3, FIBIN, FLII, FN1,
FNIP2, FRAS1, FREM2, FST, FZD4, FZD7, GALC, GALNT1, GARIN5A, GATA2, GATA4, GDF6, GET3, GM2A, GNG3, GNS, GPA33, GPR37, GPRC5C, GSTM4, GSTP1, GUCY1A1, GYPA, GYPB, GYPE,
HAGH, HAND1, HAPLN1, HAX1, HIF1AN, HNRNPM, HPF1, HS2ST1, IDH2, IGDCC3, ITGB1BP2, JMJD8, KCNIP2, KCNK6, KCNN2, KDM6A, KDR, KEL, KLHDC8B, LAMB2, LAMTOR5, LEPROTL1, LGMN, LIPA, LMOD1,
LRBA, LRRC2, LRRC39, LUZP1, MACF1, MAGI2, MAN2A1, MDK, MED24, MEF2A, MFGE8, MGST3, MID1, MIMS2, MITF, MLLT3, MRPL41, MRPS11, MRPS23, MSRB3, MTG1, MXD4, MYH10, MYL4, MYL7,
MYLIP, MYLK3, MYOZ2, NAPA, NAV2, NCOA1, NDUFA13, NDUFB10, NDUFB2, NDUFB7, NDUFS5, NEBL, NID2, NME1-NME2, NME2, NME2P1, NME6, NR1H3, OBI1, OSBPL8, PALM2AKAP2, PAM, PDLIM5, PHACTR2, PINK1,
PIP4K2A, PKIB, PKP2, PLEKHO1, PNKD, POLR3K, POPDC2, POU4F1, PPP2R3A, PQBP1, PRADC1, PRDX2, PRKAB2, PRKAR2B, PRNP, PSAP, PSENEN, PSMA7, PSMB10, PSMC4, PSMD2, PUS7L, PYGB, R3HCC1, RAB18,
RARS1, RBM20, RBP1, RELN, RHOA, RNF7, ROGDI, RPL22, RSPO3, S100A10, SAFB, SDHAF2, SEPTIN7, SERP2, SERPINB6, SERPINB9, SETD5, SFPQ, SGPL1, SGPP2, SH3GLB1, SHD, SIPA1L2, SLC1A3, SLC25A4,
SLC39A8, SLC40A1, SLC7A3, SOD3, SPAG16, SPATA1, SPATS2L, SPEG, SRP14, SSNA1, STOX2, TACC2, TADA3, TAFA4, TAGLN, TAPBP, TARS1, TATDN1, TBXAS1, TECRL, TIMM22, TIMM8B, TLN2, TMBIM4, TMEM14B,
TMEM14C, TMEM14DP, TMEM14EP, TMEM185A, TMEM230, TMEM88, TMEM98, TMOD1, TMX2, TPM1, TRIM24, TRNP1, TSPAN7, TSPYL1, TSPYL6, TSR2, TXNDC17, TXNRD2, TYW3, UGP2, UQCR11, UQCRH, UQCRHL, VWA5A, WDR59,
WDR81, WTAP, XIRP1, XPR1, ZC2HC1A, ZMAT4, ZNF667

Study: PMC10156167
